GO term: ligand-gated monoatomic cation channel activity
Species: Danio rerio
Database: Gene Ontology annotations
Description: Enables the transmembrane transfer of an inorganic cation by a channel that opens when a specific ligand has been bound by the channel complex or one of its constituent parts.
Identifier: GO:0099094
Parent terms: is a monoatomic cation channel activity; is a ligand-gated monoatomic ion channel activity
Child terms with annotated genes: extracellularly ATP-gated monoatomic cation channel activity (5); intracellularly cyclic nucleotide-activated monoatomic cation channel activity (10); calcium-activated cation channel activity (17); inward rectifier potassium channel activity (23); ligand-gated sodium channel activity (14); acetylcholine-gated monoatomic cation-selective channel activity (17); intracellularly phosphatidylinositol-3,5-bisphosphate-gated monatomic cation channel activity (1); ligand-gated calcium channel activity (14)
Aspect: molecular function
Evidence codes: IDA direct assay

Genes annotated directly (1):
- trpm2 (transient receptor potential cation channel, subfamily M, member 2): enables, IDA PMID:33924946

Further genes annotated to more specific terms (98):
- abcc9 (ATP binding cassette subfamily C member 9)
- ano10a (anoctamin 10a)
- ano6 (anoctamin 6)
- asic1a (acid sensing ion channel subunit 1a)
- asic1b (acid sensing ion channel subunit 1b)
- asic1c (acid-sensing (proton-gated) ion channel 1c)
- asic2 (acid sensing ion channel subunit 2)
- asic4a (acid sensing ion channel subunit family member 4a)
- asic4b (acid sensing ion channel subunit family member 4b)
- chrna1 (cholinergic receptor nicotinic alpha 1 subunit)
- chrna10a (cholinergic receptor, nicotinic, alpha 10a)
- chrna10b
- chrna11 (cholinergic receptor, nicotinic, alpha 11)
- chrna2b (cholinergic receptor nicotinic alpha 2b subunit)
- chrna3 (cholinergic receptor, nicotinic, alpha 3)
- chrna4a
- chrna8 (cholinergic receptor, nicotinic, alpha 8)
- chrna9a (cholinergic receptor, nicotinic, alpha 9a)
- chrna9b
- chrnb1l (cholinergic receptor, nicotinic, beta 1 (muscle) like)
- chrnb2 (cholinergic receptor, nicotinic, beta 2)
- chrnb4 (cholinergic receptor nicotinic beta 4 subunit)
- chrnb5a (cholinergic receptor, nicotinic, beta 5a)
- chrnb5b (cholinergic receptor, nicotinic, beta 5b)
- chrne (cholinergic receptor, nicotinic, epsilon)
- chrng (cholinergic receptor, nicotinic, gamma)
- cnga1a (cyclic nucleotide gated channel subunit alpha 1a)
- cnga1b (cyclic nucleotide gated channel subunit alpha 1b)
- cnga2b (cyclic nucleotide gated channel subunit alpha 2b)
- cnga3a (cyclic nucleotide gated channel subunit alpha 3a)
- cnga3b
- cnga4 (cyclic nucleotide gated channel subunit alpha 4)
- cngb1a (cyclic nucleotide gated channel subunit beta 1a)
- cngb3.1 (cyclic nucleotide gated channel subunit beta 3, tandem duplicate 1)
- cngb3.2 (cyclic nucleotide gated channel subunit beta 3, tandem duplicate 2)
- cngk (cyclic nucleotide-gated potassium channel)
- grik1a (glutamate ionotropic receptor kainate type subunit 1a)
- grik1b (glutamate ionotropic receptor kainate type subunit 1b)
- grik2 (glutamate ionotropic receptor kainate type subunit 2)
- grik3 (glutamate ionotropic receptor kainate type subunit 3)
- grik4 (glutamate ionotropic receptor kainate type subunit 4)
- grik5 (glutamate ionotropic receptor kainate type subunit 5)
- itpr1a (inositol 1,4,5-trisphosphate receptor, type 1a)
- itpr1b (inositol 1,4,5-trisphosphate receptor, type 1b)
- itpr2 (inositol 1,4,5-trisphosphate receptor, type 2)
- itpr3 (inositol 1,4,5-trisphosphate receptor, type 3)
- kcnj10a (potassium inwardly rectifying channel subfamily J member 10a)
- kcnj10b (potassium inwardly rectifying channel subfamily J member 10b)
- kcnj12a (potassium inwardly rectifying channel subfamily J member 12a)
- kcnj12b (potassium inwardly rectifying channel subfamily J member 12b)
- kcnj14 (potassium inwardly rectifying channel subfamily J member 14)
- kcnj15 (potassium inwardly rectifying channel subfamily J member 15)
- kcnj16a (potassium inwardly rectifying channel subfamily J member 16a)
- kcnj19a (potassium inwardly rectifying channel subfamily J member 19a)
- kcnj19b (potassium inwardly rectifying channel subfamily J member 19b)
- kcnj1a.1 (potassium inwardly rectifying channel subfamily J member 1a, tandem duplicate 1)
- kcnj1a.2 (potassium inwardly rectifying channel subfamily J member 1a, tandem duplicate 2)
- kcnj1a.3 (potassium inwardly rectifying channel subfamily J member 1a, tandem duplicate 3)
- kcnj1a.4 (potassium inwardly rectifying channel subfamily J member 1a, tandem duplicate 4)
- kcnj1a.6 (potassium inwardly rectifying channel subfamily J member 1a, tandem duplicate 6)
- kcnj20 (potassium inwardly rectifying channel subfamily J member 20)
- kcnj2b (potassium inwardly rectifying channel subfamily J member 2b)
- kcnj3a (potassium inwardly rectifying channel subfamily J member 3a)
- kcnj3b (potassium inwardly rectifying channel subfamily J member 3b)
- kcnj4 (potassium inwardly rectifying channel subfamily J member 4)
- kcnj5 (potassium inwardly rectifying channel subfamily J member 5)
- kcnj6 (potassium inwardly rectifying channel subfamily J member 6)
- kcnj9 (potassium inwardly rectifying channel subfamily J member 9)
- kcnma1a (potassium calcium-activated channel subfamily M alpha 1a)
- kcnmb3 (potassium calcium-activated channel subfamily M regulatory beta subunit 3)
- kcnn1a (potassium calcium-activated channel subfamily N member 1a)
- kcnn1b (potassium calcium-activated channel subfamily N member 1b)
- kcnn2 (potassium calcium-activated channel subfamily N member 2)
- kcnn3 (potassium calcium-activated channel subfamily N member 3)
- kcnn4 (potassium intermediate/small conductance calcium-activated channel, subfamily N, member 4)
- mcoln1a (mucolipin TRP cation channel 1a)
- mcoln3a (mucolipin TRP cation channel 3a)
- mcoln3b (mucolipin TRP cation channel 3b)
- p2rx3a (purinergic receptor P2X, ligand-gated ion channel, 3a)
- p2rx3b (purinergic receptor P2X, ligand-gated ion channel, 3b)
- p2rx4a (purinergic receptor P2X, ligand-gated ion channel, 4a)
- p2rx5 (purinergic receptor P2X, ligand-gated ion channel, 5)
- p2rx8 (purinergic receptor P2X, ligand-gated ion channel, 8)
- pkd2l1 (polycystic kidney disease 2-like 1)
- ryr1a (ryanodine receptor 1a (skeletal))
- ryr1b (ryanodine receptor 1b (skeletal))
- ryr2a (ryanodine receptor 2a (cardiac))
- ryr2b (ryanodine receptor 2b (cardiac))
- ryr3 (ryanodine receptor 3)
- s100p (S100 calcium binding protein P)
- si:ch211-264f5.8 (si:ch211-264f5.8)
- tmem63ba (transmembrane protein 63Ba)
- tmem63bb (transmembrane protein 63Bb)
- tmem63c (transmembrane protein 63C)
- tpcn1 (two pore segment channel 1)
- trpm4a (transient receptor potential cation channel, subfamily M, member 4a)
- trpm4b.1 (transient receptor potential cation channel, subfamily M, member 4b, tandem duplicate 1)
- trpm5 (transient receptor potential cation channel, subfamily M, member 5)
